GO term: positive regulation of protein localization to nucleolus
Species: Rattus norvegicus
Database: Gene Ontology annotations
Description: Any process that activates or increases the frequency, rate or extent of protein localization to nucleolus.
Identifier: GO:1904751
Synonyms: positive regulation of protein localisation in nucleolus; positive regulation of protein localisation to nucleolus; positive regulation of protein localization in nucleolus; up regulation of protein localisation in nucleolus; up regulation of protein localisation to nucleolus; up regulation of protein localization in nucleolus
Parent terms: is a positive regulation of protein localization to nucleus; is a regulation of protein localization to nucleolus
Regulates: positively regulates protein localization to nucleolus
Aspect: biological process
Evidence codes: IDA direct assay; IEA electronic annotation; IMP mutant phenotype; ISO sequence orthology

Genes annotated directly (7):
- Cacnb4 (calcium voltage-gated channel auxiliary subunit beta 4): involved in, IDA PMID:28587927
- Mcrs1 (microspherule protein 1): involved in, ISO
- Nmd3 (NMD3 ribosome export adaptor): involved in, ISO
- Npm1 (nucleophosmin 1): acts upstream of or within, ISO | involved in, ISO
- Pinx1 (PIN2/TERF1 interacting, telomerase inhibitor 1): involved in, ISO
- Sigmar1 (sigma non-opioid intracellular receptor 1): involved in, IMP PMID:28667101
- Tert (telomerase reverse transcriptase): involved in, IEA; ISO
